GO term: hydroxypyruvate reductase (NADH) activity
Species: Drosophila melanogaster
Database: Gene Ontology annotations
Description: Catalysis of the reaction: (R)-glycerate + NAD+ = 3-hydroxypyruvate + NADH + H+.
Identifier: GO:0008465
Synonyms: glycerate dehydrogenase (NAD+) activity
Parent terms: is a hydroxypyruvate reductase [NAD(P)H] activity
Aspect: molecular function
Evidence codes: IBA biological aspect of ancestor

Genes annotated directly: enables, IBA (4):
- CG1236 (uncharacterized protein)
- CG31673 (uncharacterized protein)
- CG31674 (uncharacterized protein)
- CG9331 (uncharacterized protein)
